GO term: rod photoreceptor outer segment
Species: Bos taurus
Database: Gene Ontology annotations
Description: The outer segment of a vertebrate rod photoreceptor that contains sealed membrane discs that are not connected to the ciliary membrane and containing rhodopsin photoreceptor proteins.
Identifier: GO:0120200
Parent terms: is a photoreceptor outer segment
Aspect: cellular component
Evidence codes: IBA biological aspect of ancestor; IDA direct assay; IEA electronic annotation; ISS sequence or structural similarity

Genes annotated directly (6):
- ATP1A4 (ATPase Na+/K+ transporting subunit alpha 4): located in, IEA
- GUCY2D (guanylate cyclase 2D, retinal): located in, IDA PMID:8102054
- CNGA1 (cyclic nucleotide gated channel subunit alpha 1): located in, ISS
- RD3 (RD3 regulator of GUCY2D): located in, IEA
- CNGB1 (cyclic nucleotide gated channel subunit beta 1): located in, IEA; ISS
- GUCY2F (guanylate cyclase 2F, retinal): is active in, IBA | located in, IEA; ISS
